Organism: Bos taurus
Source: Gene Ontology annotations
Aspect: molecular function
Evidence codes: IEA electronic annotation

Genes annotated directly (1):
- SLC5A1 (solute carrier family 5 member 1): enables, IEA

GO term: galactose:sodium symporter activity
Enables the transfer of a solute or solutes from one side of a membrane to the other according to the reaction: galactose(out) + Na+(out) = glucose(in) + Na+(in).
Identifier: GO:0015371
Parent terms: is a galactose transmembrane transporter activity; is a carbohydrate:monoatomic cation symporter activity; is a solute:sodium symporter activity
